Organism: Homo sapiens
Source: GenCC gene-disease validity submissions

Genes (1):
- DCC (DCC netrin 1 receptor): strong (autosomal dominant, Ambry Genetics); definitive (autosomal dominant, Illumina) PMID:19720981 PMID:20431009; strong (autosomal dominant, Labcorp Genetics (formerly Invitae)) PMID:21242494 PMID:24808016; strong (autosomal dominant, PanelApp Australia) PMID:20431009 PMID:21242494

Disease: mirror movements 1
Identifier: MONDO:0008002
